Organism: Homo sapiens
Source: GTRD 20.06 (part 6 of 9)
Method: at least one ChIP-seq meta-cluster of the factor in the promoter, -1000 to +100 bp from the transcription start site

Bound genes, continued:
EIF4ENIF1, ENSG00000237073, PCNX3, SPIN3, TGFA, TIMM9, GPR68, LOC105369728, WDR45, ZNF414, SKA2, ASCC1, TAF6, MIR4513, RASL11A, SNHG17, SLC3A2, LMAN2, PIP5K1A, RHBDF2, LINC01260, TMEM244, NEMP2-DT, ENSG00000259642, CKLF-CMTM1,
PCAT7, RNH1, STIP1, ENSG00000244167, PTPRF, CYP2U1-AS1, DYNC1H1, POLR3K, ENSG00000232736, AL592164.1, STXBP5L, JARID2, ATP5MF, Metazoa_SRP, DDX24, OR2F2, RNF144B, AC078883.2, PRNP, KIF1C, PTS, BBS12, RN7SKP92, MIR4281, DSCAM-AS1,
LSM1, CCDC66, ENSG00000270673, ENO3, ADAMTS14, BRAT1, CLDN5, OSBPL9, TMEM273, AL445123.1, GADD45G, ENSG00000258740, KALRN, AC012615.5, PISD, HNF4A-AS1, DPH7, PDGFA-DT, GRIFIN, MAD2L1BP, MPDU1, ENSG00000259702, PARK7, IL17RA, RSRC1,
SLC52A2, PIEZO1-AS1, AL442128.2, IL4I1, SETDB1, ENSG00000258675, CKS1B, DNAJC3-DT, SLC43A1, ATP6V1B1, RN7SK, CYP2S1, LAPTM4B, FARP1, AC003070.1, CCDC163, TMEM203, KCNK15, STX12, HP1BP3, MPDU1-AS1, RBCK1, TAOK1, HMGN1, DNMT3A,
DIPK1A, DPEP2, ACSS2, UNC13A, CRNKL1, ENSG00000228328, PPHLN1, ENSG00000273444, LOC101928450, H6PD, AL121829.2, TNFRSF21, ENSG00000226273, SPTBN1, CBFA2T3, AC011491.3, MTHFS, COQ8B, AC112219.2, TTC7A, RPA3, TCEA2, BRWD1, SYN1, MAPK8IP1,
LINC01098, LOC400036, IL13, AC084125.1, CCDC150, SERINC3, SNORD25, ERLIN2, G3BP1, STAT4, POLR1HASP, ENSG00000273734, LINC01444, LPL, ENSG00000260742, PDZD9, PI4KA, QPCTL, LINC02130, STAB1, HOXC10, MIR5008, SLC1A5, MFN2, SLC71A1,
ENSG00000267858, KNL1, RNA5SP222, GMCL1, PHF8, PET100, ENSG00000232046, SNORD15A, PPP5C, LOC101928389, AC010976.1, UBE2M, FSCN1, RAB44, DNASE1L1, PLIN5, MIR3178, CBARP, ENSG00000228261, DTD1, TMEM63B, AC008494.3, LINC00680, DEDD, MX1,
RABL2A, ENSG00000211678, SLC39A1, AL157888.1, ANKRD37, ENSG00000260678, RPL7AP81, GOSR2, UAP1L1, TOLLIP, LINC02039, RRP7BP, KCNB2, ENSG00000283142, LCK, LINC03126, DNAH11, OR10J6P, AC127522.1, POGLUT2, ENSG00000164053, RPLP1P13, EXOSC10, AC006026.3, SNIP1,
ENSG00000224295, AC135012.1, PPP2R2D, FAIM, FCF1, GCSHP5, DSCC1, AC009403.2, CPEB4, PRRT1, SPECC1L-ADORA2A, PTPRR, TRAPPC4, ENSG00000254010, VCP, LRP8, LIG4, SMIM13, PTPDC1, CDKN1A, HSD11B1L, AC012485.1, RPS7P1, RBM7, PNRC1,
PSTK, ENSG00000233117, ENSG00000259827, GSDMC, URB2, ARTN, ENSG00000225675, MIR3686, ENSG00000229666, ENSG00000249359, ENSG00000258881, ADH5, ELAVL1, AC010163.1, RBM42, MSL2, RN7SL145P, ENSG00000258748, ZNF24, MIR3621, CCNA2, SLC6A20, STEAP3, SUGT1P3, PPP4R3A,
ENSG00000271040, ENSG00000258197, KDM2A, ENSG00000244619, ENSG00000261431, PRKACB, MYO15B, UBXN6, PHF3, ENSG00000230039, TMC6, ENSG00000280331, GCC2, HMBOX1, SHKBP1, SHPRH, SLC12A6, YWHAE, NT5C1A, ENSG00000254687, DPF3, AC090957.1, ERFE, OR2Q1P, SPATA12,
OMD, NAV2, VASP, ENSG00000254680, PPIE, AL513314.1, LKAAEAR1, SFT2D3, ENSG00000213888, LTBP4, TNS1, SREK1, SNRNP40, LINC01816, ENSG00000267321, FOXN3, ADORA3, VAT1L, ENSG00000282870, EPHA2, AC051649.1, LMAN1, CSRP1-AS1, ABHD8, ENSG00000259579,
ENSG00000226386, H3C7, TVP23C, PIANP, AP001972.2, AC128709.1, PRKCH-AS1, STIM2, PCSK6, KCNC3, GSC, LINC02268, PRKDC, PDK4, SPAG1, ENSG00000264187, CTDSP1, SALL2, ENSG00000242156, CYB5D2, ATXN2L, ZNF837, GAD1, DGLUCY, LOC105371574,
GNG4, AC005785.1, ABCC5-AS1, SOX17, LMNB1, SPRY1, AL138767.1, TM6SF1, HNRNPA3P11, ATP5MC3, BAP1, RABGEF1, ADAMTS13, PHF2, JUNB, TGILR, SLC41A3-AS1, ZMAT3, SSH1, HSPB6, TTLL7, AL359636.1, ENSG00000254067, MIR4449, TM7SF3,
AP000864.1, LINC01806, SP1, LINC00937, DEFB127, ZNF346, IRX5, LOC124900316, TMEM209, PARVG, COPS9, IQUB, KGD4, SNX30, DHX58, ENSG00000247049, SRPX, MIR563, PPP1R3C, CREB3L1, MT-CO1, ERO1A, ENSG00000232554, ENSG00000240063, MELK,
CATSPER2P1, LPIN1, TMOD2, NLRP4, TCERG1, TFF3, PCMTD2, VPS4A, TMCC1-DT, PNP, SOCS5, ABCB6, MED12L, AP000640.1, GXYLT2, TBP, ZNF778, MANF, CHRM3, ENSG00000245330, DIP2C-AS1, ENSG00000259337, KLHL42, RNU6-678P, TMEM200A,
CYP4V2, LINC03143, PPP1R12A, RGS7, ENSG00000217786, AUTS2, SLC17A2, GPR180, GALE, ENSG00000269118, ENSG00000259319, LINC02872, MOSPD2, FOXK1, MRPL21, MPHOSPH8, KIF4A, RGS3, PGK1, MIR6807, PSMC3, SUGCT, ENSG00000182057, FIG4, ENSG00000275625,
IPMK, PLPPR2, CAMK4, RPUSD1, C22orf15, RPS20, DYRK2, AC092810.3, FAM229B, CHD3, ENSG00000233825, RNLS, CNOT3, RNF151, CEACAM7, MRPS11, KANK1, AC018761.2, MIR23B, MTO1, HIF1AN, ZNRF1, LOC400622, ENSG00000205682, AC108134.3,
SPRED3, TTC12, MT3, ZFY, P2RY6, CMC2, CHRNA7, C11orf58, RPS20P9, ENSG00000280347, AC090206.1, SFTA1P, AFF4-DT, IFT43, WBP11, RERE, ENSG00000226756, VPS53, AC135050.1, ENSG00000184068, LINC01730, AC026803.1, VPS33B-DT, ENSG00000188365, RPL12,
MXD4, AC016877.3, RPS4Y1, ZNF506, ENSG00000255533, HNF4G, MAPRE2, CFAP97D1, TMEM259, ENSG00000275103, CACNA1H, AC073283.2, DBI, RAMP2, ENSG00000262660, DNTTIP2, RNF139-DT, ENSG00000279320, TACC1, PUS7L, ENSG00000275646, ENSG00000243349, MIR3945, UNC79, FBXL17,
EPHX4, HLA-B, PIM2, TRIM44, SLC2A9, TXNRD1-AS1, NR2C1, MKI67, AL049871.1, FAM193A, MIR4638, RRS1, TBK1, UBLCP1, TMEM106C, HAAO, ENSG00000279821, MSGN1, GRIK4, ZNF558, ZNF529, C17orf58, ALG1, SNORA50C, SGSM3,
TRIM33, TRPC1, EGF, ZNF134, DVL2, LINC00114, ENSG00000248503, SLAIN2, TMEM196, FAM53A, ZNF890P, BCL2L2, RASA2, IL13RA1, ENSG00000280173, ENSG00000215900, TMEM50B, PPP2R5A, AC126763.1, FAM162A, DOHH, SLA2, HSP90B1, MMP26, CHRNA1,
FBXL2, AC099314.1, C19orf73, ENSG00000255581, ZNF585A, UMODL1, ENSG00000259115, KCP, PDHA1, ENSG00000253133, AL050402.1, ABCA13, WASHC5-AS1, ANO1, FGF11, NCK2, CELF1, EFNA4, NBPF12, RUSC2, NPAS3, CASP10, SMNDC1, JCHAIN, H3P11,
RNU11, RNY4, LINC01482, ACBD5, SLC45A4, CCER1, PUM3, DOCK1, ENSG00000219993, HDLBP, NMT2, EMB, RBM26, UTP23, ARHGAP10, STX16, WDR11, NENF, RHBDL1, AL358790.1, PDK1, UTP11, PTCD2, SPATA20, MRPL51,
MTHFD2L, COX17, DMRT2, FPR3, PLEKHM1, TBC1D16, LONRF3, SNHG12, AC009812.1, ATPSCKMT, GPR12, C8orf58, TMIGD2, H4C4, ENSG00000238132, AP005264.4, ENSG00000174403, ENSG00000227195, TRAV8-3, ABCB7, RORA, HOMER1, LIN28B-AS1, TMEM179, EPCIP-AS1,
IPPK, MOCOS, NDUFA1, UBR3, TMEM70, AC098934.4, NLRC5, ENSG00000280163, SFR1, S100A11, TARID, DACT2, EAF2, GPA33, TBX1, HTR6, AC055716.3, SPIRE2, MYH9-DT, RNU5A-8P, BTBD7, ZNF443, DHRS7, Z82244.2, URGCP,
LOC100128052, SERPIND1, SLITRK6, ENSG00000225521, KHSRP, PHF11, ADAM11, ENSG00000258168, RIC3-DT, PSME1, SCAANT1, LINC01097, USP15, RPL36AP21, POC5, TULP4, G3BP2, AP002008.1, MAP3K9-DT, CHKB-DT, CCDC180, PHC3, ATP1A3, NIN, ACADM,
COX15, LOC196469, LOC102723305, TNFRSF11B, AC113608.2, KRT19, ENSG00000280326, NCOR2, SLC26A6, SLC2A14, ATP6V1D, SLC4A4, SEM1, SCRN1, SNX7, ACAA2, ENSG00000230866, PML, LHFPL4, NRG2, LYSMD3, TPM1, AP000879.2, ENSG00000259635, FRAT2,
RPUSD3, LINC01886, OCRL, AP000941.1, RPS6KA3, ENSG00000236750, SPIDR, ENSG00000223485, ENSG00000244301, SIK3, WNK4, SNORA63, GAL3ST4, ENSG00000281501, INKA1, ENSG00000231743, ENSG00000228350, FAR2, GPRIN1, IFT122, ENSG00000235240, LILRA2, PGF, GABARAP, CYTH1,
ENSG00000236255, TSPAN14, MRPL40, RFK, AC084871.1, ZNF507, DNAAF9, ESS2, LARP4B, TRAPPC11, ENSG00000278953, ARRDC1-AS1, TNNT2, YKT6, DMKN, GCOM1, ENSG00000275613, HLA-DQA1, NPM2, ENSG00000255400, ENSG00000230438, NOSTRIN, LOC101927468, ENSG00000268266, PALM3,
ENSG00000235181, CCDC42, ENSG00000229751, AC012181.1, POLD1, CSF1, LOC105372710, AQP6, METAP2, COL4A2, ENSG00000259441, ARHGAP29-AS1, ADCY6-DT, SHBG, ARPP19, TCAP, ST3GAL4, DYNC1LI1, PDIA4, DMBX1, NOL8, YIF1A, TMEM71, TAPBPL, LINC00682,
ATP5MGP3, KPNB1, ENSG00000281808, CATIP-AS1, PTGR1, PIGT, SNORD118, PSMB1, H4C8, ZNF768, CHDH, ICMT, AL021578.1, PRG3, ENSG00000269755, LOC102723566, KLHL5, HOXD13, ENSG00000226604, PLA2G2C, AL592431.1, AP000345.2, IGLV3-7, UNC13D, LOC102724323,
MOSMO, ENSG00000231888, PABIR3, BTN3A3, KLHDC8B, RN7SL443P, MECR, NUDT15, ENSG00000177738, FAM168B, IGFL4, PRIMPOL, CACNA1A, AL139288.1, CALHM2, PPP3CC, AP001922.3, CEMIP2, CDCA3P1, CCAR1, AC090607.4, MOB4, LINC02024, HOXD9, UBC,
PSME4, ZNF426-DT, ENSG00000279369, MRAP, CCBE1, MIR203A, DEUP1, MIR4458HG, GBA1LP, PSAT1, EPB41L1, ID3, TOMM22P4, S100A8, AC009093.6, ENSG00000250103, MIR762HG, DDIT3, PROSER2-AS1, FBXO41, ENSG00000272525, CRYZL1, SVEP1, CCL3L3, OR10AA1P,
AC092567.1, AL359710.1, NDUFS3, ENSG00000248249, CT69, MTLN, RALBP1, ZNF3, MIR4434, DUOX2, RIPOR1, ENSG00000227543, SEC24D, GOLT1A, APRT, JAG2, LHFPL5, ENSG00000253688, CSTF3-DT, IGHV7-81, ERI1, YES1, ZBTB47, BCL3, CYTH2,
KIF26B, ITPRID2, AL133255.1, ENSG00000227487, MIR5587, EXOC8, AC009464.1, ENSG00000250299, TNFRSF4, LINC03084, DLX3, TMEM132B, ENSG00000256164, CLCN3, AC004832.4, EHBP1L1, ZC3H3, CWC27, TRBV30, NOC2LP1, ZNF444, GLYATL1, NCALD, C12orf74, FUZ,
RAB3IP, MT-TS1, CCM2, RUFY4, ENSG00000239801, LRRC8D, GJC3, LOC100130731, PDLIM4, ADGRB2, AL034428.1, ATP1B1, ANP32B, CASC17, ENSG00000214189, LINC02609, CEP112, ENSG00000265758, PPP6R2, VWC2L, NUP62CL, SLC27A1, SCYL3, ASRGL1, LOC102467226,
LOC100420254, TSHR, OSGEP, FAM161B, LOC105378933, AC112484.1, LY6K, SIGLEC5, ASAH1, ZMYND19, ENSG00000255121, ENSG00000219487, AMACR, YPEL2, ZNF598, ENSG00000238166, EEF1D, GRK2, PSMD8P1, COBL, AC010326.3, COL20A1, VPS26BP1, ANGPT1, PSD3-AS1,
TCF7L2, IFT80, CTDSPL, AL118522.1, ALOXE3, RPS17P7, SBF1P1, DUSP22, ATP6V1G1P5, BEST3, SLC24A4, AL358933.1, SNORD27, CSPP1, SERPINI1, CDC34, LITAF, ENSG00000231747, CDHR1, TFAP4, ARHGAP4, GRID2, GSTCD, GTF2E2, ENSG00000256346,
INKA2-AS1, AL139120.1, FAM217B, AGBL3, PAXBP1-AS1, ENSG00000231894, ENSG00000245904, PRUNE2, CA14, AC009831.1, TIGD7, KCNE1, AL162726.1, SRXN1, ENSG00000232668, KXD1, AC018680.1, PRDX6, GLT8D2, COMMD7, GMPPA, AC022154.1, ENSG00000251604, SEPTIN1, BDKRB1,
GJD4, UBASH3B, CEP170, NXPH1, PLEKHG1, ENSG00000247735, INA, CLINT1, CCS, DNAH12, FUNDC1, CBLN2, LINC02473, FBXL9P, RC3H2, OR13E1P, SLC9B2, AL133215.1, R3HDM1, AC007952.4, ENSG00000278050, COL4A4, GNA14, ENSG00000240050, ENSA,
ARHGEF6, STUB1-DT, ARHGAP27P1-BPTFP1-KPNA2P3, PTK7, GATA2, SACK1G, LINC01102, LOC780529, MIR301B, SLC29A2, DNAAF19, TMF1, TRMT10A, MIR3168, ENSG00000267036, ENSG00000227486, SLC25A23, LINC01433, MYO9A-AS1, ENSG00000265888, LAT2, LINC02817, APOE, KCNE3, AC124276.1,
GLUD1P2, HLA-C, AL445288.1, ENSG00000258503, ENSG00000283590, TMEM123, ENSG00000231648, ENSG00000227227, RPL23AP7, STAM2, MLNR, AMER3, RPRM, CSNK1G1, CCDC121, AC008763.1, SLC2A11, RMDN1, DLST, AL137802.2, MRPL1, TNIK, PTGDS, NME5, DTWD2,
GRINA, ZNF649, ETV2, FZD4, MFSD1, IGLJ5, AC099063.1, KCTD8, H1-1, SNX3, LOC730098, MEX3B, LINC03064, GAS1, BORCS7, STEAP1, LY75-CD302, XPNPEP2, ZNF619, ITGB7, LIMA1, ZFP30, LOC112268411, ZNF678, NKIRAS1,
SMARCAD1, ENSG00000223745, PLXDC1, LUCAT1, CRYBG1, NDUFAF2, LARP1B, DCAF15, NDST2, SH3BP2, LINC02762, APH1B, VASN, MDGA1, CLBA1, PRR19, TMEM106A, ENSG00000267764, RAB27A, LEPROT, PSMC3IP, LNCOC1, AC092069.1, ZNF329, LOC124900192,
RNU6-394P, MDH1B, SLEAR, H4C5, LINC00601, NSUN5, BHLHE40, STIMATE, TEFM, SYF2, EPHB6, CTRB1, EGLN3, C1orf167, MGAT1, CUL9, MIR9-1, ZBBX, AC137630.2, TRAPPC5, THOC5, TMEM105, LOC101928748, PDCD6, ENSG00000230091,
TXLNB, HMBS, ARRDC4, AL392172.1, ELAC1, ENSG00000149557, LPP, MAP1A, ENSG00000283549, BCDIN3D-AS1, PDLIM2, U62631.1, ENSG00000274922, ACOT13, AC079610.1, HCG27, HEATR4, RPL36A-HNRNPH2, NEK2, MRGPRG-AS1, AC114956.3, LINC03002, XIRP2, OSGEPL1-AS1, TSLP,
ENSG00000253879, ENSG00000234685, LINC00609, ENSG00000280991, TRPV6, MGST3, MAN1A1, FPR2, MRTFB, ENSG00000269303, ALDH1A2, MAPK6, TRBJ2-6, CDH15, LINC00910, MIR3131, GK5, ENSG00000279176, MEX3C, ENSG00000230952, TRAPPC9, AC012368.1, CPNE9, ENSG00000272741, VPS11,
COBLL1, ENSG00000255292, AP001107.3, DENND4A, NUDT3, GTF2IRD1P1, ENSG00000235911, LOC101929269, IGF2BP3, CEP290, CELSR2, RPS10-NUDT3, SLC7A5P1, ZNF23, CHIC2, DIAPH3-AS1, AC016773.1, MBP, ZNF526, RAD52, TRIM39, ENSG00000234076, API5, ENSG00000236877, PABPC1,
VPS13A-AS1, RNF146, ENSG00000224886, CORO7, AL451085.1, SACK1E, ANKRD13D, AC009570.1, MEIS1-AS2, RBM43, HSBP1L1, CALML5, LOC101927237, LDLR, NOMO2, CALM1, FDFT1, CD2AP, AMOT, DUS2, RC3H1-DT, KBTBD11-OT1, SDHAP1, SCAND3, FLNC-AS1,
ACTMAP, ENSG00000228918, ATP2A2, ENSG00000140650, LOC124900383, DYNLL2, IL1R1, NEK11, SLX4, KCNAB1, ENSG00000266708, KNSTRN, LOC100996437, ENSG00000249141, SH3YL1, ICA1, KHDC1, LOC100421173, LHCGR, ENSG00000283108, ENSG00000282836, OAF, TMEM87B, SYPL2, AC090527.3,
EIF2A, BRMS1, ENSG00000279283, COX7A2L, SHOX2, LOC105376892, TUBG2, MOCS3, FHOD3, AEBP2, ZNF92, CKAP2, CLEC18B, USP38, CRYBB2P1, ADAMTS7P1, ENSG00000283064, RN7SL653P, NAPSA, MS4A3, FCGR2A, LINC02492, ENSG00000278934, ART5, TRPM3,
SMPDL3B, TMA7B, TMED8, RCC2-AS1, COASY, PTPRC-AS1, LINC01022, GLIPR1L1, CCNO-DT, AC010632.1, AC008522.1, ENSG00000262302, C7orf25, ADTRP, ENSG00000275198, SPINK5, SCARNA3, MIR4479, LOC613206, MAP3K6, POMK, MICOS13, SEC61G, C19orf33, ENSG00000276398,
MPG, ADORA2A, RAD51-AS1, TTLL10-AS1, NPHS1, GSTM2, LINC02846, TYMS, ENSG00000256007, TIAM1, TRAJ37, TCERG1L, SMURF2, PUS10, TRPC3, ALKAL1, MT2A, F11-AS1, FAM76B, ZNF45, ENSG00000226515, SLC30A6-DT, CRISPLD1, PACRG-AS1, NPM3,
ZNF426, METTL24, SEC63, SP140, ENSG00000258186, ZSCAN20, ENSG00000263809, RPL7, SEMA5B, CPT1C, NFATC2IP, KLF13, MELTF, DSCR9, LAS1L, SYCE2, GCAT, ENSG00000213866, MTERF2, BRI3, SNW1, LGALS2, GPAA1, AC000035.1, AC015871.4,
ZNF25-DT, NDFIP1, PLPBP, RMDN3, ATG4B, TRAV14DV4, RNU6-7, ENSG00000235214, RN7SL708P, LINC01531, LOC105369329, TIMM17A, DENND4B, LINC02749, LINC01634, ISOC1, ECM1, ZNF302, ENSG00000280265, CHMP1B, PSMA5, RGS2, ZNF17, ENSG00000273255, SRM,
PARP11, LPAR6, NKX3-2, AL445237.1, TENT5C, TXN, GALNT3, MZT1, PPP1R37, TFPT, HLX-AS1, NAGPA-AS1, CYTOR, UGT8, AC116312.1, NUDT4, PIGF, SLC39A11, MRPL48, DPP8, WDR18, RPS12, FER, GTF2A2, WBP2NL,
ENSG00000267334, COL13A1, TXNL1, TBX10, TRAF3IP2-AS1, RTL8A, RNU6-397P, AC092070.4, ZNF740, SLC9A7P1, BNIP3P11, LSM2, XPO5, PIP4K2C, ENSG00000280649, ENSG00000264488, AC104640.1, C16orf54, AC118755.2, ENSG00000244361, TREML2, ATP11B, TMEM18-DT, PNPLA1, ENSG00000253669,
RBM39, LINC01767, TRGV7, ENSG00000278513, POLG, CYSTM1, CCSAP, ENSG00000283143, PLCD3, SPATA7, BTG2-DT, PHYH, OASL2P, CATSPERD, KDM5C, IGHV1-24, ZNF605, DXO, DDX11L5, EXOSC4, SCAT1, FOXN3-AS1, GINS1, JAK2, MAP2K1,
OTULIN, AXIN2, KIF5B, RNF141, FAM162B, FRMD4A, F10, COX5A, TEAD4, KLK10, FGF18, ZNF845, C22orf46P, LILRA4, ITPK1, MIR4690, SGCE, ENTREP3, LHFPL1, ENSG00000259280, ENSG00000229999, AC105384.1, DDB1, RETREG3, MISP3,
ARHGEF39, ENSG00000215067, LOC124900291, MIR328, THADA, GALP, NPM1P39, SETD3, ABCA2, IER5L, PPP1R35-AS1, UGDH-AS1, EVI2B, PARP16, CD28, CENPC, P4HTM, ZCWPW2, EVPLL, HMGB1P35, LATS1, VPS41, ATG10, HYMAI, PLCXD2,
TGFB3, DGAT2, H2BC26, RNU6-148P, DENR, ENSG00000228007, AL591845.1, ENSG00000275630, RRP36, ENSG00000255992, ENDOD1, ENSG00000227755, LOC124900399, QARS1, AC010333.3, CPPED1, MIR4664, ZNF91, KIAA0586, LINC02790, RBBP4, ENSG00000272438, PLA2G15, LOC102724087, AC069148.1,
ENSG00000237126, PIK3CA-DT, N4BP3, ENSG00000251309, AL031848.1, OBSCN-AS1, IVNS1ABP, CYB5R1, CA8, LINC01812, ENSG00000203307, CYB561D2, ENSG00000259466, NSUN3, GRTP1, EN2, GRIN2C, MRPL27, YJU2B, MSRB3, AL138831.1, IGHJ2P, NCOA5, ICE2, SEMA3B,
AC092902.2, ETFBKMT, ENSG00000283141, IFIT3, HOXB5, HUWE1, WDR54, TLR3, PLOD1, HEATR5A-DT, LOC105377730, RPL31P7, GSEC, SERBP1, RPS2P8, PLK3, ABI2, TATDN1, RAD21L1, IGFBP4, ZXDC, MRAS, CAMLG, AC006249.1, SLC1A3-AS1,
UBAC2, TMEM219, AC131235.3, AC135178.4, TRMT1, SPICE1, KPNA5, JAML, CIART, RNASEK-C17orf49, ZMIZ2, GTF2H5, ENSG00000232879, CGN, TMEM160, FERRY3, IRAK2, GPAT4, SNORD24, BID, TRAV5, VWA5A, ENSG00000258529, CAPN11, MIR7156,
ENSG00000263648, NDUFB8, AC104564.4, TAGLN2, ADSS1, ENSG00000267174, RAB34, TBC1D10C, AC136475.5, UGP2, ENSG00000248846, SCG2, UXS1, TNS2, PAM, MROCKI, IRGQ, MIR6790, LBHD1, AP001412.1, MOXD1, MIR193BHG, GABRE, TRIM23, ABCA15P,
AL122125.1, INTS6-AS1, SPATC1L, LINC02328, ENSG00000230658, DUSP16, ERVK3-1, TRBV12-2, TAF5LP1, AC099541.1, SNHG7, TPH2, HSPA4L, CCDC162P, CLIP2, AC025271.3, SNORA74, AP006623.1, ENSG00000257512, CD3D, RNU6-1231P, TPM2, TMEM120A, SDR39U1, FSD1L,
TOLLIP-DT, ENSG00000283208, MPND, AL162424.1, TPRKB, RAB11B-AS1, ZFR2, LINC00486, FBXL19, DCP2, STX10, LOC124900217, PON1, HIGD1AP13, AC135050.3, WDR5B, NUDT14, LINC02757, RFFL, GATA3, LINC00706, WDR49, RN7SL774P, AC026688.2, RAB32,
TZMP1, RNF215, MEIOB, RASAL3, TMEM231, AC012640.1, SOX10, SCN2A, IGHV7-34-1, PMPCA, CDC42EP3, ENSG00000234425, CYC1, VEZT, WSCD2, ACOT2, MIR4259, TSPOAP1, ACTR1A, ENSG00000257379, MIEF1, SLC15A1, RTCA, TSPAN33, ENSG00000261645,
ENSG00000272172, CWC15, PSMB9, SNHG8, ENSG00000241641, PLPP1, OSGEPL1, ALG1L1P, MCL1, ENSG00000235888, VRK1, TMEM177, PTPRK, MIR4422HG, TMEM72-AS1, MGAT4B, TFAP2A, SLC5A2, TLE6, RN7SKP190, PSMD5, PDP1, ZNF385A, PPT2, TAF2,
MKLN1, AC022201.2, TRIM62, U73169.1, FZD10, ZNF607, HS2ST1, COL2A1, COPS8, CYB5R3, RIMKLA, METTL2A, ZBTB20, CYB561A3, AC006581.1, DLGAP1-AS6, SFTPB, DNAJC14, AC124861.1, ENSG00000264545, RBMS3, ATP5MC1, AC012506.2, RAB11FIP2, AC025754.1,
KIF5C, LINC03023, MIR4787, RNU4-92P, ADAMTS15, MAP3K11, AC116366.1, ENSG00000253695, H2AZ2-DT, ENSG00000233730, CCDC12, XKR7, FHL2, MIR3153, C2orf15, PODN, ENSG00000256248, RNU6-563P, BX539320.1, ADAT1, AC009812.3, ADAM22, MTCH2P3, TBC1D13, TRAJ48,
HYAL2, ENSG00000260404, SNORD60, MYDGF, CENPK, TSPYL1, NUDCD1, MED29, ENSG00000259080, TLR6, TPM3P9, MIR425, ENSG00000215146, PALD1, SETD1B, AC044849.1, KCNE4, RMI2, FOXE1, TPGS1, ASPSCR1, ENSG00000245468, AC027373.1, CHD5, ERLIN1,
ZBTB9, SEPTIN6, MORN3, CDH5, BBS9, ENSG00000271938, CRAT37, TLE5, RBPMS, RN7SL473P, H2BC9, AC008667.1, DLD, ENSG00000236807, ANK3, AL732292.2, RNVU1-2, TRAF3IP2, ARHGAP1, AC027702.1, JAKMIP2, ARHGEF2-AS2, ENSG00000280104, FAM131C, RASAL2,
GIRGL, MTX3, ENSG00000224916, AC009163.1, ZNF530, ENSG00000279433, IGLV1-51, BTNL8, MAST3, ENSG00000255311, ENSG00000260572, ALG9, MIR6068, RHOB, PGCKA1, HSPB9, AP1S3, ENSG00000255439, ST3GAL5, CERK, THAP7-AS1, CALB2, GRAMD4, AP001453.2, BMPER,
ENSG00000274114, AL136298.1, PPP1R16B, CNPY4, KAT6B, SLC11A2, LINC01686, CA12, SHARPIN, AC004233.1, RNU1-88P, CEP41, GAN, OMA1, PNPT1, MMP10, KCNH3, CIMIP2C, RWDD4, NPM1P40, TIMM10B, NEFM, ENSG00000265401, FARSB, MYO9B,
SLC66A2, RPS26P21, AC011509.2, LOC124900406, MT-TK, AL033528.2, JUND, CCP110, VIT, H4C9, RPL30P12, JAK1, CTNNA1, RBPMS-AS1, USP45, TMEM258, RUFY2, USP34, UBE2B, ENSG00000249572, IL6R-AS1, MYCBPAP, SULT2B1, EZR-AS1, PITX1,
GLUD1, NUMA1, SNX6, PTPRVP, TAB3, MLYCD, MYBPC2, NLGN4X, AC005013.1, RIN3, ZNF568, PHYHD1, MIR4999, AC119403.1, ACIN1, FREM3, RAP1GAP2, ENSG00000239985, UBE2V1P4, ENSG00000268643, LMLN, RNU6-178P, CSTB, ALG1L9P, TCEA1,
RNF14, CDH3, HPGD, SNORD3D, NEGR1, DRC10, SUSD3, F5, B3GNT2, RPGR, TGFBR3L, FAM234A, ZNF319, ENSG00000245768, SCAI, SLC7A9, TIMM29, PCYT2, YWHAB, ENSG00000233850, TMEM182, C11orf91, AHNAK, ENSG00000235525, ENSG00000176933,
TM7SF2, HSD11B1-AS1, UXT-AS1, SKA1, SPAG6, LINC01108, CEP15, ZNF236, AC124290.2, DHCR7, COL23A1, DHX8, ATP5MF-PTCD1, EML5, JMJD1C-AS1, CRIM1, ENSG00000256591, ONECUT3, RGS17, TRADD, ZNF321P, STK25, MAP3K10, LHX4, AP005273.1,
TUBB4A, ENSG00000245112, TUT4, FECH, ENSG00000273272, KCNN3, SLC1A4, AL157400.3, MRPS18A, FAM86DP, SPART, TOM1, HEYL, DENND10, ENSG00000214289, ENSG00000257094, ZFPM1, DSE, SLC16A9, PDP2, SOCS7, ST6GALNAC2, NKX2-2, ARK2C, ACTL8,
HTR1D, PTENP1, TMEM109, PLCZ1, MRPL30, ENSG00000225173, VSIR, CNIH3, WDR36, BRCC3, LOC101927993, DSTN, SLC9A7, ENSG00000258376, SELENON, ENSG00000204584, EVA1B, HEXB, CSE1L, FDXR, UCKL1, ENSG00000244879, MAPK10, ANKIB1, KIF20A,
CWC25, TMEM186, NCAM1-AS2, IMPACT, PRPF3, AP2S1, CNIH2, MSLN, AC009088.3, TOP6BL, MYL12B, SLBP, BRIP1, GPR20, PPID, TMEM45B, AASS, LINC01144, TMEM115, AC068389.2, ENSG00000246982, EPIST, ANXA6, AAMP, ARNT2-DT,
MTMR8, FAM168A, LZTS2, MIDN, IREB2, ENSG00000240759, CLASRP, METTL14, KPNA6, PPP1R7, C8A, ENSG00000271707, LNCTAM34A, C3orf62, CNOT1, CDC42BPB, SAMD3, CXCR1, CPEB2-DT, LZIC, PRKCD, SPATA13, ZSWIM8, AF096876.1, ENSG00000254336,
MRPS31P5, NUFIP1, SPHK2, TRBV2, CAV1, AL353771.1, ZYX, LRRC17, FAM111A, SYS1-DBNDD2, UMPS, CLN6, AC021146.12, THSD7A, DENND6A, AL157904.1, RNASEK, TATDN3, ZFP14, ENSG00000267658, ENSG00000253507, H3P1, MAGEF1, C1orf52, HIP1R,
CINP, CCT4, ANAPC7, RN7SL263P, ENSG00000267144, ENSG00000232912, TMC8, ELOVL3, FKTN, FBXW2, ENSG00000182621, MFSD8, RN7SKP181, ADAMTS6, SNAI3-AS1, AC010980.1, SLC9A3, PRSS57, ENSG00000258256, ATP6V0D1-DT, ENSG00000278592, RNA5SP429, FBXW5, HSF4, LOC124900229,
TMEM74B, SLC23A2, TRAF6, LRPPRC, STX6, CXCR2, PTGES3, ASAP2, ENSG00000249049, TUBGCP6, ZSCAN5A, DDX60, MON1B, PAX5, TSPAN11, ENY2, CDCA5, LOC105371735, RPL13P4, LINC01252, TSC22D1-AS1, ITGA2B, BORCS5, TBATA, ENSG00000267484,
SOS1, ENSG00000255139, ENSG00000225979, PHACTR3, TESK1, POLR3D, MBNL1-AS1, CDKN1C, TSR2, KAZALD1-DT, CYLD-AS1, AC005523.1, ARMH4, RBBP7, ENSG00000205534, ENSG00000226864, TRPM4, CBX8, ENSG00000259171, ZNF559, ENSG00000224579, PEF1, C3orf18, NSMCE2, AIDA,
TCF7, PDZPH1P, PPP1R42, FBXW7, LINC01143, AL359764.1, TSPAN5, CARF, SOX2-OT, GPKOW, TRBV7-3, LMCD1, OSER1, SASH3, ENSG00000280073, AP003128.1, AIP, LINC02615, SRGAP2C, AC005703.1, ENSG00000251583, FGFR2, NNT, PSMD7-DT, MUC5AC,
SIL1, MTMR14, THEM4, AGL, UBE2E1, IFNLR1, RNU2-56P, NAP1L5, ANXA2R-AS1, KASH5, COL24A1, TSEN15, OAZ2, UNC119B, SCRN2, UNC119, PHPT1, NBEAP2, UPF1, AC051619.8, AC139493.2, LRRC37A11P, SNORA17B, CHD2, SIGIRR,
ANKRD23, PIR, AC005486.1, ENSG00000259098, ENSG00000253917, RELL1, MIR635, BICDL2, TTC29, TMEM61, TRMT13, AC005394.1, ENSG00000279610, DNAJC24, GTPBP4, RAD23B, SANBR, GPD1, UBE2E2-DT, GCK, MRS2, ENSG00000279029, ENSG00000226577, ZNF227, MTERF1,
PLPPR3, AC112907.3, SH3GLB2, ACTR3C, SLC35E4, ENSG00000245059, ZZEF1, HRAT17, EMILIN3, IL24, DPYSL3, PTCH1, SLC15A4, ENSG00000279827, FAM50B, ANGEL2, SLC39A13, SLC35E1, MAP4K3, RNU6-263P, U47924.2, AC096536.2, LINC01176, SAFB2, ZNF548,
SEMA4A, ENSG00000248626, HAPLN1, ECEL1, MMRN1, NCAPH2, TMEM38A, APEX1, GINS4, ENSG00000259003, ABCA6, TFAP2E, INPPL1, MRPL38, CCDC142, ZNF749, SLC39A14, MT-ATP8, AL158151.3, LGALS9, ENSG00000260213, DPYSL2, RN7SL208P, PAPOLG, ZNF589,
C3, PAQR5-DT, SLC22A31, CNGA1, CORO1A, ITPKC, S100A14, CFAP107, KRT17, RABL2B, DACT1, AC011747.2, ZNF43, ENSG00000232480, PCYT1B, DLX4, KCNN1, LINC01993, ADGRB3, HCRTR1, OIP5-AS1, RHOG, KDM3B, ANKRD36, BNIP3L,
CHKA, SLC6A4, ENSG00000265982, ENSG00000279384, ENSG00000263212, DENND6B, CPS1, SLC15A3, ABRAXAS1, DPH5-DT, FAM86B3P, AC074011.1, MIS12, ADAT3, ZSWIM4, INTS1, LOC100288637, FAM124A, CHEK1, GDAP2, ITGAE, PDE5A, GMDS-DT, CDCA2, DDHD2,
CLASP1, ADAM28, MORN1, FEM1C, CLEC11A, CORIN, DPM3, ZNF84-DT, BDNF, PPRC1, ACADS, ENSG00000214559, ENSG00000168852, BACE2, ENSG00000236527, KIF23, BPNT2, ACSF2, ZSCAN2, SDR42E1, KIAA2013, ENSG00000280161, IER3, SUMO2, ENSG00000255330,
LOC101927769, ENSG00000225205, IRF8, ENSG00000279809, TMEM53, FGA, RBMS2, MISP, LIN54, PIH1D2, KCNS3, FAM170B, TSPYL2, ECI1, EIF4G3, SGCZ, TRPM1, IFITM1, SCARNA17, MIR3659HG, RALA, AL157414.1, MSC-AS1, GRIP1, ENSG00000152926,
TMEM30CP, PDSS1, GPR137, STARD9, PPM1N, PKNOX2, MAML3, AC068189.1, TMEM170B, B3GNT5, AC097358.2, MR1, PDCD2L, KDM3A, CDON, PYROXD1, TRAPPC14, FGF14-IT1, FHIP1A, PSMD14-DT, TUBG1, GULP1, LOC105372480, ENSG00000267112, CHCHD7,
ENSG00000265316, PIK3CD, RNA5SP407, NOTCH1, LINC02623, AC104695.4, FLNB, RMRP, SPA17, SNX25, AC013394.1, ENSG00000144455, MEGF9, TIMM21, ENSG00000278822, HM13-AS1, NPC1, GRB10, CSRP2, KLRK1-AS1, CCDC183, VTI1B, PHOSPHO2, KCNG3, TEDC2,
RHOH, NUSAP1, ENSG00000236182, SRI, ZNF367, FBRSL1, CCDC169-SOHLH2, ZFAND5, IGBP1, ENSG00000197943, ADORA2A-AS1, CEP164, H3P25, AC008870.1, ZDHHC17, ENSG00000267125, ENSG00000254262, ASGR1, UQCC5, PER1, NQO2-AS1, AXIN1, RPLP1, CDC20B, NRDC,
PREB, KCNIP2, NEU1, FAM117B, TTC28-AS1, C8orf82, AC090607.5, PELI1, MIP, DUSP3, ENSG00000227397, SBNO1, SOAT2, SOCS3-DT, CDADC1, DRC4, ZNF616, ENSG00000270578, EVA1A, ZNF2, ZNF785, LINC02652, AC006238.1, RNA5SP324, ELOA-AS1,
RNA5SP19, ENSG00000230140, EIF1AD, BBX, ENSG00000259609, AP001189.4, TMA7, H2AC20, NODAL, DHX29, AL162258.2, DNAAF2, CPLX2, AGRN, SRGAP3, DIPK2A, SCO2, EIF3B, HDAC8, ENSG00000261832, LAMA5, PRSS47P, ADGRL1, ENSG00000275645, TMEM88,
AC004263.1, LINC01586, WSPAR, ENSG00000249673, ZNF559-ZNF177, INPP4A, MIR9-3HG, DNAJC9-AS1, SH3GLB1, CUL4B, HEATR6, PKP1, ATG2B, CMIP, BBS1, ENSG00000237601, TIGD6, LYSMD2, BTBD8, ELOB, AC010761.5, LINC02028, CERCAM, ZMYM6, ZNF624,
PLXNA2, TSPAN2, ENSG00000217643, SAMD8, POMC, GMDS, MIR4716, CCNG2, ZKSCAN4, ZNF217, ALDH3A2, METTL27, DNAJB11, ONECUT2, HYCC1, ZNF225-AS1, RPL21P112, GTSF1, HTATSF1, TTC5, ELN, SLC10A3, MYD88, TICAM2, FBXO17,
CNST, NEDD9, BABAM1, PPP1R1A, SNRNP35, IER5, PDE4DIPP6, FBF1, CLDN15, ENSG00000253799, AMANZI, PPBPP1, INF2, RNVU1-28, CHD7, ENSG00000270433, MAPK7, SFTA2, AC027601.3, ZNF235, MPZ, MT-CYB, SGIP1, EPM2AIP1, CKMT2-AS1

Factor: TCF12 (transcription factor 12)
